transcription elongation by mitochondrial RNA polymerase
Canis lupus familiaris, Gene Ontology annotations

The extension of an RNA molecule after transcription initiation and promoter clearance at mitochondrial promoter by the addition of ribonucleotides catalyzed by a mitchondrial RNA polymerase.

Identifier: GO:0006392
Synonyms: RNA elongation from mitochondrial promoter; transcription elongation from mitochondrial promoter
Parent terms: is a mitochondrial RNA metabolic process; is a DNA-templated transcription elongation; part of mitochondrial transcription
Aspect: biological process
Evidence codes: IEA electronic annotation

Genes annotated directly (1):
- TEFM (transcription elongation factor, mitochondrial): involved in, IEA
